# ion channels and their functional role in vascular endothelium

Organism: Homo sapiens
Source: Harmonizome dataset Biocarta Pathways
Set type: pathway
Association: protein-pathway associations from curated pathways
Measurement: association by literature curation

Genes (45):
- TRPC6 (transient receptor potential cation channel subfamily C member 6)
- ADRB2 (adrenoceptor beta 2)
- CCL4 (C-C motif chemokine ligand 4)
- PTGER1 (prostaglandin E receptor 1)
- KCNQ3 (potassium voltage-gated channel subfamily Q member 3)
- NOS3 (nitric oxide synthase 3)
- BDKRB2 (bradykinin receptor B2)
- GUCY1B2 (guanylate cyclase 1 soluble subunit beta 2 (pseudogene))
- TRPC5 (transient receptor potential cation channel subfamily C member 5)
- KCNQ2 (potassium voltage-gated channel subfamily Q member 2)
- TRPV4 (transient receptor potential cation channel subfamily V member 4)
- PRKG1 (protein kinase cGMP-dependent 1)
- CCL11 (C-C motif chemokine ligand 11)
- GUCY1A2 (guanylate cyclase 1 soluble subunit alpha 2)
- GNAS (GNAS complex locus)
- KNG1 (kininogen 1)
- GUCY1A1 (guanylate cyclase 1 soluble subunit alpha 1)
- KCNQ5 (potassium voltage-gated channel subfamily Q member 5)
- TRPC3 (transient receptor potential cation channel subfamily C member 3)
- F2 (coagulation factor II, thrombin)
- HSP90AA1 (heat shock protein 90 alpha family class A member 1)
- P2RY2 (purinergic receptor P2Y2)
- FPR1 (formyl peptide receptor 1)
- EDN1 (endothelin 1)
- GNGT1 (G protein subunit gamma transducin 1)
- AGTR2 (angiotensin II receptor type 2)
- CAV1 (caveolin 1)
- EDNRA (endothelin receptor type A)
- CHRM1 (cholinergic receptor muscarinic 1)
- CXCL12 (C-X-C motif chemokine ligand 12)
- CXCR4 (C-X-C motif chemokine receptor 4)
- GUCY1B1 (guanylate cyclase 1 soluble subunit beta 1)
- AGT (angiotensinogen)
- PRKG2 (protein kinase cGMP-dependent 2)
- GNB1 (G protein subunit beta 1)
- CAMK2B (calcium/calmodulin dependent protein kinase II beta)
- ADRA1B (adrenoceptor alpha 1B)
- CCR5 (C-C motif chemokine receptor 5)
- HTR2C (5-hydroxytryptamine receptor 2C)
- CCR3 (C-C motif chemokine receptor 3)
- EDNRB (endothelin receptor type B)
- ADCY1 (adenylate cyclase 1)
- AKT1 (AKT serine/threonine kinase 1)
- TRPC4 (transient receptor potential cation channel subfamily C member 4)
- KCNQ4 (potassium voltage-gated channel subfamily Q member 4)

Link: http://cgap.nci.nih.gov/Pathways/BioCarta/h_raccPathway
